pergolide
Homo sapiens, Probes & Drugs

Targets (20):
- ADRA1A (adrenoceptor alpha 1A): biochemical pActivity 5.98
- ADRA1B (adrenoceptor alpha 1B): biochemical pActivity 6.16
- ADRA1D (adrenoceptor alpha 1D): biochemical pActivity 6.53
- ADRA2A (adrenoceptor alpha 2A): biochemical pActivity 7.3
- ADRA2B (adrenoceptor alpha 2B): biochemical pActivity 7.49
- ADRA2C (adrenoceptor alpha 2C): biochemical pActivity 7.17
- DRD1 (dopamine receptor D1): biochemical pActivity 6.17
- DRD2 (dopamine receptor D2): biochemical pActivity 7.59
- DRD3 (dopamine receptor D3): biochemical pActivity 8.45
- DRD4 (dopamine receptor D4): biochemical pActivity 7.25
- DRD5 (dopamine receptor D5): biochemical pActivity 6.76
- HRH1 (histamine receptor H1): biochemical pActivity 5.77
- HTR1A (5-hydroxytryptamine receptor 1A): biochemical pActivity 8.72
- HTR1B (5-hydroxytryptamine receptor 1B): biochemical pActivity 6.55
- HTR1D (5-hydroxytryptamine receptor 1D): biochemical pActivity 7.88
- HTR2A (5-hydroxytryptamine receptor 2A): biochemical pActivity 8.08
- HTR2B (5-hydroxytryptamine receptor 2B): biochemical pActivity 7.85
- HTR2C (5-hydroxytryptamine receptor 2C): biochemical pActivity 6.53
- HTR6 (5-hydroxytryptamine receptor 6): biochemical pActivity 7.52
- HTR7 (5-hydroxytryptamine receptor 7): biochemical pActivity 8.43
